angiopoietin signaling pathway
Rattus norvegicus, Rat Genome Database Pathway Ontology annotations

Angiopoietin signaling pathway is involved in the regulation of angiogenic remodeling. Recent studies suggest that the pathway may also be involved in lymphangiogenesis and possibly in the development of hematopoietic system.

Identifier: PW:0000489
Parent terms: is a growth factor signaling pathway
Evidence codes: TAS traceable author statement

Genes annotated directly (2):
- Angpt1 (angiopoietin 1): TAS PMID:15714275
- Tek (TEK receptor tyrosine kinase): TAS PMID:15714275
